Gene set: Citrullinemia
Species: Homo sapiens
Database: Enrichr library Jensen DISEASES
Set type: genes associated with a disease
Resource: http://diseases.jensenlab.org/

Genes (11):
NUS1, UPB1, SLC25A3, ASL, SLC25A15, ACADL, ALDH4A1, AASS, DPYS, ACADM, OTC
